complement component 4A deficiency
Homo sapiens, Rat Genome Database disease ontology annotations

A complement deficiency that is characterized by recurrent bacterial infections, caused by C4A deficiency.

Identifier: DOID:0060297
Synonyms: C4AD; C4A Deficiency
Parent terms: is a complement deficiency
Evidence codes: EXP inferred from experiment; IAGP association of genotype and phenotype

Genes annotated directly (1):
- C4A (complement C4A (Chido/Rodgers blood group)): EXP from CTD; IAGP from ClinVar; IAGP from OMIM; 1 more
